# monoamine oxidase activity

Organism: Rattus norvegicus
Source: Gene Ontology annotations
Aspect: molecular function
Evidence codes: IBA biological aspect of ancestor; IDA direct assay; IEA electronic annotation; ISO sequence orthology

Catalysis of the reaction: RCH2NHR' + H2O + O2 = RCHO + R'NH2 + H2O2.

Genes annotated directly (3):
- Maoa (monoamine oxidase A): enables, IDA PMID:20493079; IEA; IBA; ISO
- Maob (monoamine oxidase B): enables, IDA PMID:20493079; IEA; IBA; ISO
- Rnls (renalase, FAD-dependent amine oxidase): enables, IEA; ISO

Further genes annotated to more specific terms (12):
- 4930438A08Rikl (RIKEN cDNA 4930438A08 gene like)
- Aoc1 (amine oxidase, copper containing 1)
- Aoc3 (amine oxidase, copper containing 3)
- Dao (D-amino-acid oxidase)
- Ddo (D-aspartate oxidase)
- Doxl1 (diamine oxidase-like protein 1)
- Doxl2 (diamine oxidase-like protein 2)
- Il4i1 (interleukin 4 induced 1)
- Lao1 (L-amino acid oxidase 1)
- Ppox (protoporphyrinogen oxidase)
- Svs1 (seminal vesicle secretory protein 1)
- Vcam1 (vascular cell adhesion molecule 1)

Identifier: GO:0097621
Synonyms: amine:oxygen oxidoreductase (deaminating) activity
Parent terms: is a oxidoreductase activity, acting on the CH-NH2 group of donors, oxygen as acceptor
Child terms with annotated genes: primary methylamine oxidase activity (14)
